Organism: Drosophila melanogaster
Source: Alliance of Genome Resources curated wild-type expression

Genes expressed here (3):
- byn (brachyenteron): (adult stage, in situ reporter) PMID:33213520
- Lkr (Leucokinin receptor): (adult stage, in situ reporter) PMID:30457986
- otp (orthopedia): (adult stage, in situ reporter) PMID:33213520

Structure: adult anterior hindgut
Segment of the adult hindgut extending from the pylorus to the rectal valve.
Identifier: FBbt:00007035
Synonyms: adult ileum; anterior adult hindgut
Parent terms: is a ileum; part of adult hindgut
